Organism: Sus scrofa
Source: Gene Ontology annotations
Aspect: biological process
Evidence codes: IBA biological aspect of ancestor; IEA electronic annotation

Genes annotated directly (4):
- ACD (ACD shelterin complex subunit and telomerase recruitment factor): involved in, IEA
- TERF2IP (TERF2 interacting protein): involved in, IBA; IEA
- DCLRE1B (DNA cross-link repair 1B): involved in, IEA
- TERF2 (telomeric repeat binding factor 2): involved in, IEA; IBA

GO term: protection from non-homologous end joining at telomere
A process that prevents non-homologous end joining at telomere, thereby ensuring that telomeres do not fuse.
Identifier: GO:0031848
Synonyms: protection from NHEJ-mediated telomere fusion
Parent terms: is a telomere maintenance in response to DNA damage; part of telomere capping
